# negative regulation of vasoconstriction

Organism: Canis lupus familiaris
Source: Gene Ontology annotations
Aspect: biological process
Evidence codes: IEA electronic annotation

Any process that stops, prevents, or reduces the frequency, rate or extent of vasoconstriction.

Genes annotated directly: involved in, IEA (4):
BMPR2, ITGA4, ITGA9, SVEP1

Further genes annotated to more specific terms (2):
- DOCK4 (dedicator of cytokinesis 4)
- DOCK5 (dedicator of cytokinesis 5)

Identifier: GO:0045906
Synonyms: down regulation of vasoconstriction; down-regulation of vasoconstriction; downregulation of vasoconstriction
Parent terms: is a regulation of vasoconstriction; is a negative regulation of multicellular organismal process
Regulates: negatively regulates vasoconstriction
Child terms with annotated genes: negative regulation of vascular associated smooth muscle contraction (2)
